# DNA replication proofreading

Organism: Mus musculus
Source: Gene Ontology annotations
Aspect: biological process
Evidence codes: IBA biological aspect of ancestor; IMP mutant phenotype; ISO sequence orthology; ISS sequence or structural similarity

Correction of replication errors by DNA polymerase using a 3'-5' exonuclease activity.

Genes annotated directly (3):
- Pold1 (polymerase (DNA directed), delta 1, catalytic subunit): acts upstream of or within, IMP PMID:12429860 | involved in, IBA
- Pole (polymerase (DNA directed), epsilon): involved in, IBA
- Polg (polymerase (DNA directed), gamma): involved in, ISS; ISO

Identifier: GO:0045004
Parent terms: is a DNA repair; is a DNA-templated DNA replication maintenance of fidelity
